GO0019907 cyclin dependent protein kinase activating kinase holoenzyme complex
Homo sapiens, miEAA, miRWalk GO mature

microRNAs (16):
hsa-miR-221-3p, hsa-miR-93-3p, hsa-miR-324-5p, hsa-miR-125b-5p, hsa-miR-214-3p, hsa-miR-16-5p, hsa-miR-331-3p, hsa-miR-17-5p, hsa-miR-1-3p, hsa-miR-1226-3p, hsa-miR-103a-3p, hsa-miR-197-3p, hsa-miR-484, hsa-miR-1301-3p, hsa-miR-335-5p, hsa-miR-744-5p
